prostaglandin transmembrane transporter activity
Xenopus tropicalis, Gene Ontology annotations

Enables the transfer of prostaglandins from one side of a membrane to the other. A prostaglandin is any of a group of biologically active metabolites which contain a cyclopentane ring due to the formation of a bond between two carbons of a fatty acid. They have a wide range of biological activities.

Identifier: GO:0015132
Parent terms: is a icosanoid transmembrane transporter activity
Aspect: molecular function
Evidence codes: IBA biological aspect of ancestor

Genes annotated directly (1):
- slco2a1 (solute carrier organic anion transporter family member 2A1): enables, IBA
